Organism: Homo sapiens
Source: miEAA, NPInter mature

microRNAs (1):
- hsa-miR-100-5p

microRNA set: PAPSS1
